embryonic/larval tritocerebral commissure
Drosophila melanogaster, FlyBase phenotype annotations (phenotypic class, or the anatomical structure affected)

Commissure connecting left and right halves of the embryonic/larval tritocerebrum.

Identifier: FBbt:00007377
Parent terms: is a brain commissure; part of larval tritocerebrum

Genes whose perturbation gives this phenotype (4):
- ttk (tramtrack): ttk<1e11> (embryonic stage 15) PMID:15108815
- vvl (ventral veins lacking): vvl<dfr-E82> (embryonic stage 14) PMID:16326080
- lab (labial): lab<14> PMID:16326080
- Dr (Drop): Dr<Δ68> (embryonic stage 15) PMID:16929521
